Organism: Xenopus laevis
Source: Gene Ontology annotations
Aspect: biological process
Evidence codes: IEA electronic annotation

Genes annotated directly: acts upstream of or within, IEA (6):
man2b2.L, man2a2.S, man2a1.L, man2b1.L, man2c1.L, man2a2.L

GO term: mannose metabolic process
The chemical reactions and pathways involving mannose, the aldohexose manno-hexose, the C-2 epimer of glucose. The D-(+)-form is widely distributed in mannans and hemicelluloses and is of major importance in the core oligosaccharide of N-linked oligosaccharides of glycoproteins.
Identifier: GO:0006013
Synonyms: mannose metabolism
Parent terms: is a hexose metabolic process
